Immunoglobulin Light-chain Amyloidosis
Homo sapiens, DISEASES (Jensen lab), knowledge channel; confidence from 1 to 5

Identifier: AmyCo:8

Genes annotated directly: confidence 4, AmyCo (5):
- APCS (amyloid P component, serum)
- APOE (apolipoprotein E)
- FN1 (fibronectin 1)
- HSPG2 (heparan sulfate proteoglycan 2)
- LAMA1 (laminin subunit alpha 1)
